Gene list: Human adenovirus 58 ORF1 (gene: E4)
Species: Homo sapiens
Database: Enrichr library Virus-Host PPI P-HIPSTer 2020
Set type: human proteins that interact, or are predicted to interact, with a virus or viral protein
Resource: http://phipster.org/

Genes (38):
- LILRB2 (leukocyte immunoglobulin like receptor B2)
- RAD23B (RAD23 nucleotide excision repair protein B)
- B2M (beta-2-microglobulin)
- SRC (SRC proto-oncogene, non-receptor tyrosine kinase)
- BRCA1 (BRCA1 DNA repair associated)
- BAG3 (BAG cochaperone 3)
- YWHAE (tyrosine 3-monooxygenase/tryptophan 5-monooxygenase activation protein epsilon)
- TP53 (tumor protein p53)
- ERVK-9 (endogenous retrovirus group K member 9)
- YWHAB (tyrosine 3-monooxygenase/tryptophan 5-monooxygenase activation protein beta)
- ATM (ATM serine/threonine kinase)
- YWHAQ (tyrosine 3-monooxygenase/tryptophan 5-monooxygenase activation protein theta)
- YWHAG (tyrosine 3-monooxygenase/tryptophan 5-monooxygenase activation protein gamma)
- YWHAZ (tyrosine 3-monooxygenase/tryptophan 5-monooxygenase activation protein zeta)
- PFAS (phosphoribosylformylglycinamidine synthase)
- SFN (stratifin)
- UBC (ubiquitin C)
- SQSTM1 (sequestosome 1)
- DUT (deoxyuridine triphosphatase)
- LILRB1 (leukocyte immunoglobulin like receptor B1)
- VCP (valosin containing protein)
- ARHGEF4 (Rho guanine nucleotide exchange factor 4)
- ITGA4 (integrin subunit alpha 4)
- NPM1 (nucleophosmin 1)
- GRB2 (growth factor receptor bound protein 2)
- ELAVL1 (ELAV like RNA binding protein 1)
- SIRT1 (sirtuin 1)
- CD8A (CD8 subunit alpha)
- STAT1 (signal transducer and activator of transcription 1)
- VCAM1 (vascular cell adhesion molecule 1)
- SUMO2 (small ubiquitin like modifier 2)
- YWHAH (tyrosine 3-monooxygenase/tryptophan 5-monooxygenase activation protein eta)
- ESR1 (estrogen receptor 1)
- EP300 (EP300 lysine acetyltransferase)
- SUMO1 (small ubiquitin like modifier 1)
- KIR3DS1 (killer cell immunoglobulin like receptor, three Ig domains and short cytoplasmic tail 1)
- STAT3 (signal transducer and activator of transcription 3)
- FN1 (fibronectin 1)
